# Anterior Open Bite

Organism: Homo sapiens
Source: Harmonizome dataset DisGeNET Gene-Disease Associations
Set type: disease
Association: gene-disease associations curated from genetic association studies
Measurement: genetic association by data aggregation from genome-wide association and other genetic association studies

Genes (12):
- AMELX (amelogenin X-linked)
- ATP6V1B2 (ATPase H+ transporting V1 subunit B2)
- BMP2 (bone morphogenetic protein 2)
- DSPP (dentin sialophosphoprotein)
- ENAM (enamelin)
- GNAI3 (G protein subunit alpha i3)
- GPR68 (G protein-coupled receptor 68)
- ITGB6 (integrin subunit beta 6)
- KCNH1 (potassium voltage-gated channel subfamily H member 1)
- PDGFRA (platelet derived growth factor receptor alpha)
- RELT (RELT TNF receptor)
- SACK1H (scaffolding CK1 anchoring protein H)

Link: https://www.disgenet.org/browser/0/1/0/C0266060
